microRNA set: establishment of monopolar cell polarity (GO:0061162)
Species: Rattus norvegicus
Database: miEAA, GO Annotations indirect mature

microRNAs (1):
- rno-miR-181d-3p
